Organism: Homo sapiens
Source: Human Reference Atlas ASCT+B tables
Organ: palatine tonsil

Protein markers (2):
CD4, CD3

Cell type: CD4 T cell, palatine tonsil
Located in: diffuse lymphoid tissue; tonsil T cell zone; tonsil secondary follicle; germinal center; tonsil germinal center
